Organism: Homo sapiens
Source: Rat Genome Database disease ontology annotations
Evidence codes: EXP inferred from experiment; IAGP association of genotype and phenotype; IDA direct assay; IEA electronic annotation; IEP expression pattern; IMP mutant phenotype; ISO sequence orthology

Genes annotated directly (102):
- SOCS3 (suppressor of cytokine signaling 3): ISO PMID:15240880
- TXNIP (thioredoxin interacting protein): susceptibility, IAGP PMID:17381501
- LIPC (lipase C, hepatic type): IEP PMID:187516
- LRP1B (LDL receptor related protein 1B): treatment, ISO PMID:30905023
- HNF4A (hepatocyte nuclear factor 4 alpha): IAGP PMID:16804065
- GK (glycerol kinase): IAGP from ClinVar PMID:25741868
- PPARGC1A (PPARG coactivator 1 alpha): treatment, ISO PMID:26394137
- GPAM (glycerol-3-phosphate acyltransferase, mitochondrial): treatment, ISO PMID:26394137
- RBP4 (retinol binding protein 4): IEP PMID:29747616
- GFPT1 (glutamine--fructose-6-phosphate transaminase 1): IDA PMID:11118009
- APOA1 (apolipoprotein A1): treatment, ISO PMID:23644946
- SCD (stearoyl-CoA desaturase): treatment, ISO PMID:26394137
- NBAS (NBAS subunit of NRZ tethering complex): IAGP from ClinVar PMID:25741868
- LIPI (lipase I): susceptibility, IAGP PMID:12719377
- LEP (leptin): ISO PMID:22948215
- APOC1 (apolipoprotein C1): IEP PMID:3757210
- NF1 (neurofibromin 1): IAGP from ClinVar PMID:17576681
- CETP (cholesteryl ester transfer protein): EXP from CTD PMID:12754275
- AKT1 (AKT serine/threonine kinase 1): EXP from CTD PMID:32045588
- PPARG (peroxisome proliferator activated receptor gamma): IAGP from ClinVar PMID:21479595
- INS (insulin): EXP from CTD PMID:12754275
- TLR2 (toll like receptor 2): IEP PMID:26497845
- XBP1 (X-box binding protein 1): treatment, ISO PMID:26394137
- PPARGC1B (PPARG coactivator 1 beta): treatment, ISO PMID:26394137
- IL6ST (interleukin 6 cytokine family signal transducer): ISO PMID:8843746
- TRIB1 (tribbles pseudokinase 1): susceptibility, IAGP PMID:27599772
- SREBF1 (sterol regulatory element binding transcription factor 1): treatment, ISO PMID:26394137
- INSIG2 (insulin induced gene 2): severity, ISO PMID:15096598
- CYP1A1 (cytochrome P450 family 1 subfamily A member 1): treatment, ISO PMID:23644946
- ACP1 (acid phosphatase 1): IAGP PMID:12409270
- CEP290 (centrosomal protein 290): IAGP from ClinVar PMID:25741868
- ADA (adenosine deaminase): treatment, ISO PMID:30280312
- RPS12 (ribosomal protein S12): ISO PMID:25294893
- LAMC1 (laminin subunit gamma 1): susceptibility, IAGP PMID:27599772
- APOC3 (apolipoprotein C3): IAGP PMID:7705829 | susceptibility, IAGP PMID:15715433
- GPR55 (G protein-coupled receptor 55): EXP from CTD PMID:30148676
- LCAT (lecithin-cholesterol acyltransferase): ISO PMID:14668345
- CFTR (CF transmembrane conductance regulator): IAGP PMID:17981921
- PLIN2 (perilipin 2): ISO PMID:17484887
- MLXIPL (MLX interacting protein like): susceptibility, IAGP PMID:27599772 | treatment, ISO PMID:26394137
- APOA2 (apolipoprotein A2): IAGP PMID:9489233
- APOB (apolipoprotein B): EXP from CTD PMID:20657596; IAGP from ClinVar PMID:25741868; ISO PMID:8121310
- LMF1 (lipase maturation factor 1): EXP from CTD PMID:17994020; IAGP from ClinVar PMID:25741868
- APOA5 (apolipoprotein A5): EXP from CTD PMID:20657596; IAGP PMID:12818421; IAGP from ClinVar PMID:18324930; 3 more
- DGAT2 (diacylglycerol O-acyltransferase 2): treatment, ISO PMID:26394137
- PON1 (paraoxonase 1): treatment, ISO PMID:23644946
- NOS3 (nitric oxide synthase 3): ISO PMID:17824809
- ADRB2 (adrenoceptor beta 2): IEA from GAD PMID:15118671
- AHSG (alpha 2-HS glycoprotein): IEP PMID:19228823
- PLIN1 (perilipin 1): IAGP from ClinVar PMID:25741868
- DGAT1 (diacylglycerol O-acyltransferase 1): treatment, ISO PMID:18183944
- MTOR (mechanistic target of rapamycin kinase): ISO PMID:20566415
- ADIPOQ (adiponectin, C1Q and collagen domain containing): IAGP PMID:21595566
- SOD3 (superoxide dismutase 3): IAGP PMID:31396447
- FABP2 (fatty acid binding protein 2): IAGP PMID:10999802; IAGP PMID:16919542
- MET (MET proto-oncogene, receptor tyrosine kinase): EXP from CTD PMID:32045588
- NTM (neurotrimin): IAGP PMID:25819087
- G6PC1 (glucose-6-phosphatase catalytic subunit 1): IAGP from ClinVar PMID:10094563; IAGP from ClinVar PMID:11596659
- UNC13D (unc-13 homolog D): IAGP from ClinVar PMID:14622600
- BCHE (butyrylcholinesterase): EXP from CTD PMID:23000450; IEP PMID:8149699
- ACACB (acetyl-CoA carboxylase beta): treatment, ISO PMID:26394137
- ACACA (acetyl-CoA carboxylase alpha): treatment, ISO PMID:26394137
- IFNA2 (interferon alpha 2): EXP from CTD PMID:12643008
- AHR (aryl hydrocarbon receptor): treatment, ISO PMID:23644946
- GCKR (glucokinase regulator): EXP from CTD PMID:20657596 | susceptibility, IAGP PMID:27599772
- HMGCS2 (3-hydroxy-3-methylglutaryl-CoA synthase 2): IAGP from ClinVar PMID:25741868
- PPARA (peroxisome proliferator activated receptor alpha): EXP from CTD PMID:15309680
- IARS2 (isoleucyl-tRNA synthetase 2, mitochondrial): IAGP from ClinVar PMID:25741868
- PDE5A (phosphodiesterase 5A): ISO PMID:18787522
- CRP (C-reactive protein): EXP from CTD PMID:11893366
- G6PD (glucose-6-phosphate dehydrogenase): treatment, ISO PMID:22947172
- APOA4 (apolipoprotein A4): IMP PMID:2167514
- NR4A1 (nuclear receptor subfamily 4 group A member 1): ISO PMID:24722447
- PRMT7 (protein arginine methyltransferase 7): IAGP from ClinVar
- LIPE (lipase E, hormone sensitive type): ISO PMID:11016888
- F7 (coagulation factor VII): IEP PMID:19329212
- FASN (fatty acid synthase): treatment, ISO PMID:26394137
- LTA (lymphotoxin alpha): susceptibility, IAGP PMID:7783649
- VLDLR (very low density lipoprotein receptor): ISO PMID:9507207
- ACOT1 (acyl-CoA thioesterase 1): treatment, ISO PMID:23994635
- ALMS1 (ALMS1 centrosome and basal body associated protein): IAGP from ClinVar PMID:17594715
- MLYCD (malonyl-CoA decarboxylase): treatment, ISO PMID:26394137
- RYR1 (ryanodine receptor 1): IAGP from ClinVar PMID:28492532
- LPL (lipoprotein lipase): EXP from CTD PMID:20657596; IAGP from ClinVar; IAGP PMID:16431216; 3 more | susceptibility, IAGP PMID:17848837
- PLTP (phospholipid transfer protein): EXP from CTD PMID:12754275
- APOE (apolipoprotein E): IEA from GAD PMID:15118671; ISO PMID:28808185 | susceptibility, IAGP PMID:15713714
- TRPM1 (transient receptor potential cation channel subfamily M member 1): IAGP PMID:21439949
- ANGPTL4 (angiopoietin like 4): EXP from CTD PMID:28842503
- CELA2A (chymotrypsin like elastase 2A): IAGP from ClinVar PMID:25741868; IAGP from ClinVar PMID:31358993
- NDUFB6 (NADH:ubiquinone oxidoreductase subunit B6): ISO PMID:20729114
- APOC2 (apolipoprotein C2): IDA PMID:3944267 | susceptibility, IAGP PMID:7590197
- SOD2 (superoxide dismutase 2): IAGP PMID:31396447
- MRTFB (myocardin related transcription factor B): IAGP from ClinVar PMID:37013900
- PKLR (pyruvate kinase L/R): treatment, ISO PMID:26394137
- TLR4 (toll like receptor 4): IEP PMID:26497845
- LDLR (low density lipoprotein receptor): IAGP from ClinVar PMID:25741868; ISO PMID:27378433; ISO PMID:28469073
- GPIHBP1 (glycosylphosphatidylinositol anchored high density lipoprotein binding protein 1): IAGP from ClinVar PMID:19304573
- GPX3 (glutathione peroxidase 3): IAGP PMID:31396447
- ANGPTL3 (angiopoietin like 3): ISO PMID:12672813
- INSIG1 (insulin induced gene 1): severity, ISO PMID:15096598
- SERPINF2 (serpin family F member 2): IEP PMID:9207984
- SOCS1 (suppressor of cytokine signaling 1): ISO PMID:15240880

Shown not to apply (2):
- APOA1 : no association, IAGP PMID:7910586
- LTA : no association, IAGP PMID:9245742

Further genes annotated to more specific terms (2):
CREB3L3, GPD1

Disease: Hypertriglyceridemia
A condition of elevated levels of TRIGLYCERIDES in the blood.
Identifier: DOID:9006599
Synonyms: Hypertriglyceridemias
Parent terms: is a familial hyperlipidemia
Child terms with annotated genes: hyperlipoproteinemia type V (1); hyperlipoproteinemia type IV (1); HYPERTRIGLYCERIDEMIA 1 (2); Hypertriglyceridemia, Transient Infantile (1); HYPERTRIGLYCERIDEMIA 2 (1)
